# hereditary spastic paraplegia 57

Organism: Homo sapiens
Source: Alliance of Genome Resources disease annotations
Evidence codes: IAGP association of genotype and phenotype

A hereditary spastic paraplegia that has material basis in mutation in the TFG gene on chromosome 3q12.

Associated genes (1):
- TFG (trafficking from ER to golgi regulator): implicated, IAGP

Identifier: DOID:0110809
Synonyms: autosomal recessive spastic paraplegia 57; autosomal recessive spastic paraplegia type 57; SPG57
Parent terms: is a autosomal recessive disease; is a hereditary spastic paraplegia
